# N-acetylglucosamine kinase activity

Organism: Sus scrofa
Source: Gene Ontology annotations
Aspect: molecular function
Evidence codes: IBA biological aspect of ancestor; IEA electronic annotation

Catalysis of the reaction: N-acetyl-D-glucosamine + ATP = N-acetyl-D-glucosamine 6-phosphate + ADP + H+.

Genes annotated directly (1):
- NAGK (N-acetylglucosamine kinase): enables, IEA; IBA

Identifier: GO:0045127
Parent terms: is a carbohydrate kinase activity
